GOBP_CHLORIDE_ION_HOMEOSTASIS
Homo sapiens, MSigDB 2026.2.Hs, GO biological process

chloride ion homeostasis

Exact source: GO:0055064

Members (11):
- STK39 (serine/threonine kinase 39)
- SLC12A4 (solute carrier family 12 member 4)
- TBXAS1 (thromboxane A synthase 1)
- SLC12A2 (solute carrier family 12 member 2)
- KCNE3 (potassium voltage-gated channel subfamily E regulatory subunit 3)
- FASLG (Fas ligand)
- WNK4 (WNK lysine deficient protein kinase 4)
- SLC12A6 (solute carrier family 12 member 6)
- CA12 (carbonic anhydrase 12)
- SLC12A5 (solute carrier family 12 member 5)
- KCNQ1 (potassium voltage-gated channel subfamily Q member 1)
